P04386 Histamine H2 receptor mediated signaling pathway
Mus musculus, miEAA, miRWalk Pathways mature

microRNAs (18):
- mmu-let-7b-5p
- mmu-miR-124-3p
- mmu-miR-136-5p
- mmu-miR-149-5p
- mmu-miR-15a-5p
- mmu-miR-17-5p
- mmu-miR-19b-3p
- mmu-miR-223-3p
- mmu-miR-24-3p
- mmu-miR-26a-5p
- mmu-miR-301b-3p
- mmu-miR-324-3p
- mmu-miR-34b-5p
- mmu-miR-362-5p
- mmu-miR-425-5p
- mmu-miR-541-5p
- mmu-miR-7b-5p
- mmu-miR-9-5p
